Organism: Homo sapiens
Source: Harmonizome dataset GeneRIF Biological Term Annotations
Set type: biological term
Association: gene-biological term associations from literature-supported statements describing functions of genes
Measurement: association by literature curation

Genes (1439):
A4GALT, ABCA1, ABCA12, ABCB1, ABCB11, ABCB4, ABCC1, ABCC2, ABCC8, ABCD1, ABCG2, ABL1, ABO, ACAN, ACAT1, ACE, ACE2, ACP2, ACP5, ACTA2, ACTC1, ACTG1, ACTN4, ACVRL1, ADAM15,
ADAM17, ADAMTS10, ADAMTS13, ADAMTS17, ADCYAP1, ADCYAP1R1, ADD3, ADH5, ADIPOQ, ADM, ADORA2A, ADRA1B, AFF1, AGA, AGAP2, AGGF1, AGK, AGO1, AGO2, AGT, AGTR1, AHCY, AHCYL1, AHR, AICDA,
AIFM1, AIMP1, AKAP12, AKAP9, AKT1, AKT3, ALB, ALDH1A3, ALDH3A2, ALDH5A1, ALG12, ALG6, ALMS1, ALX1, ALX3, AMBP, AMH, AMN, ANGPT2, ANGPTL4, ANK2, ANK3, ANKH, ANO1, ANO3,
ANOS1, AP1S2, APC, APCS, APEX1, APOA1, APOB, APOBEC2, APOBEC3A, APOBEC3B, APOBEC3C, APOC1, APOC2, APOE, APOH, APOL1, APP, AQP1, AQP4, AR, AREG, ARF1, ARF4, ARHGAP24, ARHGAP44,
ARID3A, ARRB2, ARX, ASCL1, ASF1A, ASL, ASPA, ATF6, ATG2A, ATG2B, ATM, ATOH7, ATP13A2, ATP2C1, ATP5F1A, ATP5PF, ATP6V1F, ATP8B1, ATR, ATRX, ATXN1, ATXN1L, ATXN2, ATXN3, AURKA,
AURKC, AZF1, B2M, B4GALT1, BACE1, BAX, BBC3, BCHE, BCKDHB, BCL2, BCL2L11, BCL2L14, BCL6, BCR, BDNF, BEST1, BIRC3, BIRC5, BLM, BLOC1S3, BMP15, BMP4, BPI, BRAF, BRCA1,
BRCA2, BRD2, BRIP1, BSG, BSN, BSND, BTG2, BTK, BTRC, BUB1B, C19orf12, C3, C3AR1, C9orf72, CABP1, CACNA1F, CACNA1G, CACNA1H, CACNA1S, CACNA2D1, CALCA, CALCR, CAMK2G, CAMKMT, CAND2,
CAPN1, CAPN2, CAPN3, CASK, CASP2, CASP3, CASP9, CASQ2, CASR, CAT, CAV1, CBFB, CBL, CBLIF, CBS, CC2D2A, CCDC88C, CCL17, CCL2, CCL4, CCL5, CCM2, CCN2, CCNB1, CCND1,
CCNE1, CCR1, CCR5, CCS, CD14, CD151, CD19, CD2, CD244, CD247, CD274, CD2AP, CD4, CD44, CD46, CD58, CD59, CD79A, CD79B, CDC25B, CDC7, CDH1, CDH11, CDH23, CDHR1,
CDK1, CDK2, CDK4, CDK5, CDKL5, CDKN1A, CDKN1B, CDKN1C, CDKN2A, CDSN, CDT1, CEBPA, CEBPB, CELF1, CENPA, CEP135, CEP19, CEP250, CEP290, CERT1, CETP, CFH, CFHR1, CFHR3, CFLAR,
CFP, CFTR, CGA, CHD1L, CHD2, CHD7, CHEK1, CHGA, CHIT1, CHM, CHORDC1, CHRM3, CHRNA4, CHUK, CITED2, CKM, CKMT1A, CKS1B, CLCN3, CLCN5, CLDN1, CLN6, CLOCK, CLP1, CLU,
CNNM2, CNOT3, CNOT8, COCH, COIL, COL11A1, COL11A2, COL17A1, COL18A1, COL1A1, COL2A1, COL3A1, COL4A5, COL6A1, COL9A1, COL9A2, COPE, COPS5, COQ2, COX6A1, CP, CR1, CR2, CREB1, CREBZF,
CRP, CRTC1, CRYAA, CRYAB, CRYBB1, CRYBB2, CRYGC, CRYGS, CSF1, CSF1R, CSF2RB, CSF3, CSK, CSRP3, CTLA4, CTNNB1, CTSB, CTSK, CTSL, CTSS, CUL2, CUL4B, CX3CR1, CXCL10, CXCL16,
CXCL8, CXCR4, CYBA, CYCS, CYP11B1, CYP17A1, CYP19A1, CYP24A1, CYP26A1, CYP2B6, CYP2C19, CYP3A4, CYP3A51P, CYP3A7, CYSLTR2, DAO, DAXX, DBT, DCAF17, DCDC2, DCLRE1C, DCN, DCTN1, DDB2, DDX1,
DEFA1, DES, DFNA54, DFNB33, DGUOK, DHFR, DHODH, DHTKD1, DHX16, DIABLO, DICER1, DIO2, DKC1, DKK1, DMD, DNAAF19, DNAJB12, DNAJB14, DNAJB6, DNAJC19, DNASE1, DNM1L, DNMT1, DOCK7, DPAGT1,
DPH1, DRD1, DRD2, DRD3, DRD4, DRD5, DSP, DSPP, DUSP4, DUSP5, DYRK1A, E2F2, EBNA1BP2, ECRG4, EDA, EDN1, EDN2, EDNRA, EDNRB, EEA1, EFEMP1, EFNA1, EGF, EGFR, EGR1,
EHMT1, EIF2AK2, EIF2B2, EIF2B4, EIF2B5, EIF4E, EIF4G1, EIF5A2, ELANE, ELAVL1, ELOVL6, EMD, EMG1, EMP2, ENAM, ENPP1, ENTPD1, EP400, EPHA2, EPM2A, EPO, ERBB2, ERBB3, ERCC1, ERCC2,
ERCC4, ERCC6, ERCC6L, ERF, ERMARD, ERN1, ESR1, ESR2, ESRRB, ETFDH, ETV5, EVX2, EXOG, EXT1, EXT2, EYA4, F10, F12, F2, F2R, F2RL1, F5, F7, F8, F9,
FAM20A, FANCD2, FAS, FASLG, FASN, FBLN1, FBN1, FBXO31, FBXO5, FCGR2A, FECH, FERMT3, FEZ1, FGB, FGD4, FGF23, FGF8, FGF9, FGFR3, FGG, FGL1, FH, FHIT, FIP1L1, FKBP10,
FKBP1B, FLG, FLNA, FLNC, FLVCR1, FMR1, FOLH1, FOXE1, FOXF1, FOXG1, FOXL2, FOXM1, FOXO1, FOXO3, FOXP2, FRMD7, FSHB, FTL, FUS, FXN, FYCO1, FYN, FZD10, G0S2, G6PD,
GAA, GABRA1, GABRB3, GABRG2, GADD45A, GADD45G, GALC, GALE, GAN, GARS1, GATA4, GATA6, GBA1, GBA2, GBF1, GCGR, GCK, GCLM, GDF15, GDF3, GDF5, GDNF, GEMIN4, GFAP, GFER,
GFI1B, GGA1, GGA2, GGA3, GGCX, GH1, GHR, GHRHR, GIT1, GJA1, GJA8, GJB1, GJB2, GJB6, GLA, GLI2, GLRB, GLRX5, GNA11, GNAO1, GNAS, GNMT, GOLM1, GP1BA, GP9,
GPD1L, GPHN, GPR17, GPR37, GPT, GPX1, GPX3, GRK2, GRK5, GRM5, GRN, GSK3B, GSS, GSTA1, GSTA2, GSTA4, GSTT1, GTF2H2, GZMA, GZMB, H3-4, HAMP, HAND2, HAS2, HBA1,
HBB, HBEGF, HBG1, HCK, HCRT, HDAC2, HDAC7, HDGF, HEXIM1, HFE, HGF, HGSNAT, HIF1A, HIPK2, HJV, HK2, HLA-B, HLA-DRB1, HMGA1, HMGA2, HMGCL, HMOX1, HNF1A, HNRNPA1, HNRNPDL,
HOXB7, HOXD13, HOXD9, HPR, HPSE, HRAS, HS1BP3, HSD11B2, HSD17B10, HSD17B4, HSF1, HSP90AA1, HSPA4, HSPA5, HSPA9, HSPB1, HSPB8, HSPD1, HSPG2, HTR2A, HTRA1, HTRA2, HTT, HUWE1, HVCN1,
HYCC1, IBA57, ICAM1, ICMT, IDO1, IFIH1, IFITM5, IFN1@, IFNA2, IFNG, IFT140, IFT88, IGF1, IGF1R, IGF2BP1, IGFBP1, IGFBP3, IGSF8, IHH, IKBKB, IKBKG, IL10, IL18, IL19, IL1B,
IL21R, IL23R, IL4, IL4R, IL6, IMPA2, IMPDH1, INHBA, INS, INSIG1, INSR, IRAK1, IRF3, IRGM, ITCH, ITGA2, ITGA2B, ITGA6, ITGA7, ITGAM, ITGAV, ITGB1, ITGB2, ITGB3, ITGB4,
ITGB6, ITGB7, ITK, ITM2B, ITPR1, ITPR2, JAK2, KAT6B, KCNA3, KCNA5, KCNG4, KCNH2, KCNJ10, KCNJ11, KCNJ5, KCNJ8, KCNMA1, KCNQ1, KCNQ1OT1, KCNQ2, KDM3A, KDR, KDSR, KEAP1, KIF11,
KIF2C, KIF5A, KIR3DL1, KIT, KL, KLF1, KLF4, KLF5, KLF7, KLK3, KLK7, KMT2A, KPNA2, KPNB1, KRAS, KRT1, KRT14, KRT5, KRT8, L1CAM, LAMA3, LAMB2, LARP7, LCAT, LCK,
LCN2, LCT, LDLR, LEP, LFNG, LGALS3, LGALS7, LGI1, LHCGR, LIF, LIN28B, LIPH, LMBR1, LMBRD1, LMNA, LMNB1, LMNB2, LMX1B, LONP1, LOX, LOXHD1, LPL, LRP1, LRP5, LRRK2,
LRTOMT, LY6E, MAFA, MAGEB2, MAP3K7, MAP4K3, MAPK1, MAPK14, MAPK3, MAPK8, MAPT, MARCHF1, MARCHF9, MARK2, MASP1, MATN3, MBD2, MBD5, MBL2, MC4R, MCL1, MCM3AP, MCOLN1, MCOLN3, MDM2,
MDM4, MECOM, MECP2, MECR, MERTK, MESP2, MET, MFN2, MGRN1, MICAL1, MIEF1, MIF, MIP, MIR122, MIR125B1, MIR132, MIR142, MIR146A, MIR17, MIR184, MIR191, MIR204, MIR21, MIR210, MIR212,
MIR23A, MIR26B, MIR337, MKRN3, MLH1, MLLT3, MME, MMP1, MMP14, MMP2, MMP9, MMUT, MNX1, MPL, MPO, MPV17, MPZ, MRGPRX3, MSH2, MSH3, MST1R, MT-ATP6, MT-ND1, MT-ND5, MT-TL1,
MTHFR, MTOR, MTRFR, MUC1, MUC2, MUC5AC, MUC5B, MYBPC3, MYC, MYH6, MYH7, MYH7B, MYH9, MYO3A, MYO5B, MYO6, MYO7A, MYOC, NAA10, NADK2, NAMPT, NCBP1, NCOA3, NCOA4, NDE1,
NDUFAF6, NDUFS4, NDUFV2, NEDD8, NEDD9, NEFH, NEFL, NEFM, NET1, NEUROD1, NEUROG3, NEWENTRY, NF2, NFATC1, NFATC2, NFE2, NFE2L2, NFIA, NFKB1, NFKBIA, NGF, NIN, NINL, NKX2-1, NKX2-5,
NKX3-1, NLGN1, NLGN3, NLGN4X, NLGN4Y, NLRP3, NMNAT1, NOD2, NOL3, NOP56, NOS2, NOS3, NOTCH1, NOTCH3, NPC1, NPHP1, NPHS1, NPM1, NPPB, NR0B2, NR3C1, NR3C2, NR4A3, NR5A1, NRBP1,
NRG1, NSD1, NSD2, NSUN2, NT5E, NTRK2, NUMA1, NUP155, OCLN, ODAD1, OFD1, OGG1, OGN, OPA1, OPA3, OPN1LW, OPRD1, OPTN, ORAI1, ORC1, OTOF, OXCT1, OXT, P2RX7, P3H1,
PAH, PAK1, PAK1IP1, PALB2, PANX1, PARK7, PARP1, PAWR, PAX5, PAX6, PAX9, PBX1, PCARE, PCDH8, PDCD1, PDE5A, PDE6A, PDE6B, PDGFA, PDGFRA, PDGFRB, PDHA1, PDK1, PDSS1, PDX1,
PFKM, PGAP3, PGF, PHB1, PHKA1, PHOX2B, PID1, PIK3C3, PIK3CA, PIN1, PINK1, PIP5K1C, PITPNM3, PITX1, PITX2, PJVK, PKD1, PKD2, PKNOX1, PLA2G6, PLAG1, PLAT, PLAU, PLCD1, PLCG1,
PLD1, PLD2, PLEC, PLK1, PLK4, PLOD3, PLP1, PLTP, PLXNA2, PMP22, PMVK, PNPLA2, PNPLA3, PNPLA6, PNPT1, POC1A, POLD1, POLE, POLG, POLK, POLR2A, POMGNT1, POMP, PON1, PON3,
POU4F3, PPARA, PPARG, PPARGC1A, PPID, PPP1R12A, PPP1R15A, PPP1R1B, PPP2CA, PPP2R2B, PPP3R1, PPT1, PRDM1, PRDM16, PRDM9, PRDX1, PREPL, PRICKLE1, PRKAA2, PRKACA, PRKAG2, PRKCA, PRKCB, PRKCD, PRKCG,
PRKCH, PRKG1, PRKN, PRL, PRLR, PRMT1, PRNP, PROC, PROCR, PROP1, PRPF3, PRPF31, PRPF8, PRPH, PRPH2, PRSS1, PRSS2, PRTN3, PRX, PSAP, PSEN1, PSEN2, PSENEN, PSMB10, PSMB8,
PSMD10, PTCH1, PTEN, PTGDR2, PTGER2, PTGS2, PTH1R, PTK2, PTPMT1, PTPN1, PTPN11, PTPN6, PTPRF, PTPRM, PTTG1IP, PUS1, PYCARD, PYCR1, RAB26, RAB39B, RAB4A, RAB5A, RAB7A, RAC1, RACK1,
RAD21, RAD51, RAD54L, RAD9A, RALBP1, RAN, RANBP9, RAP1B, RARA, RARB, RARRES2, RASA1, RASGRP2, RASSF6, RB1, RB1CC1, RBFOX1, RBM10, RBM8A, RBX1, RDH10, RDX, RECK, RELA, RELN,
REPS1, REPS2, REST, RET, RETN, RGS22, RHEB, RHEBP1, RHO, RHOA, RHOD, RHOF, RLN1, RLN2, RNASE3, RNU1-1, ROBO2, ROCK1, ROCK2, RP1, RP2, RPA1, RPE65, RPGR, RPGRIP1L,
RPL11, RPL23, RPS19, RPS6KB1, RPSA, RREB1, RRM2B, RS1, RTRAF, RUNX1, RUNX1T1, RUNX2, RYR1, RYR2, S100A4, S100A8, S100A9, SALL2, SALL4, SBF1, SBF2, SCARB1, SCGB1A1, SCN1A, SCN1B,
SCN2A, SCN4A, SCN5A, SCN9A, SDHA, SDHB, SDHC, SDHD, SEC23A, SEC23B, SELE, SELENOP, SELL, SEMA3C, SEPTIN9, SERPINA12, SERPINF1, SERPING1, SERPINI1, SET, SETBP1, SFMBT1, SFPQ, SFTPB, SFTPD,
SGO1, SH3BP2, SH3TC2, SHANK3, SHBG, SHC1, SHH, SHOC2, SHOX, SHPK, SIGMAR1, SIL1, SIRT1, SIRT3, SKP2, SLC15A2, SLC17A5, SLC18A2, SLC1A2, SLC20A2, SLC22A13, SLC22A4, SLC25A1, SLC25A19, SLC25A4,
SLC26A2, SLC26A4, SLC2A1, SLC30A10, SLC33A1, SLC34A3, SLC35A2, SLC39A3, SLC39A4, SLC3A1, SLC40A1, SLC4A1, SLC4A4, SLC5A1, SLC6A3, SLC7A2, SLC8A1, SLC9A3, SLCO1B1, SLIT2, SMAD2, SMARCB1, SMG1, SMN1, SMN2,
SMS, SNAI2, SNAP29, SNCA, SOD1, SOD2, SOHLH1, SOS1, SOX10, SOX2, SP1, SPARCL1, SPAST, SPG11, SPINT2, SPN, SPO11, SPPL3, SPRED1, SPRED2, SPRY2, SPTBN2, SPTLC1, SRC, SREBF1,
SREBF2, SS18L1, SSTR2, ST18, STAR, STAT1, STAT3, STAT6, STIL, STIM1, STMN1, STT3A, STT3B, STX3, STXBP1, STXBP2, SUMF1, SUMO1, SUSD6, SYNE1, SYNGAP1, TACSTD2, TARDBP, TAT, TBC1D24,
TBC1D7, TBK1, TBX19, TBX20, TBX5, TBXA2R, TBXT, TCF12, TCF4, TCL1A, TEAD1, TECTA, TEK, TELO2, TENM3, TERF2, TFAM, TFAP2A, TFAP2B, TFCP2, TFEB, TFG, TG, TGFA, TGFB1,
TGFBI, TGFBR1, TGM1, TGM2, TGM5, THBD, THPO, THRB, TIA1, TIMP1, TIMP3, TLR4, TLR5, TLR7, TLR9, TMC1, TMCO1, TMEM138, TMEM216, TMPRSS11D, TMPRSS6, TNF, TNFRSF10B, TNFRSF11A, TNFRSF11B,
TNFRSF13C, TNFRSF1A, TNFRSF8, TNFSF10, TNFSF11, TNFSF13B, TNKS, TNNC1, TNNI3, TNPO3, TOLLIP, TOP2A, TOP2B, TOR1A, TP53, TP63, TP73, TPM2, TPMT, TPO, TPP1, TPT1, TRAF6, TRAPPC11, TRAPPC2,
TRAPPC9, TRB, TREX1, TRIM11, TRIM13, TRIM17, TRIM33, TRIO, TRPA1, TRPC6, TRPM2, TRPM6, TRPM7, TRPM8, TRPV1, TRPV3, TRPV4, TSC1, TSC2, TSC22D3, TSEN54, TSG101, TSHR, TTC8, TTI1,
TTN, TUBB1, TUSC3, TWIST1, TWNK, TXN, TXNIP, TYRP1, UBB, UBE2Q2, UBXN7, UCHL1, UCP2, UGT1A1, UMOD, UPF1, UQCRC2, USH1C, USH1G, USP33, USP9Y, UTP3, VANGL1, VANGL2, VAPA,
VAPB, VCP, VDAC1, VDR, VEGFA, VHL, VIPR2, VLDLR, VPS35, VPS37A, VPS4B, VRK2, VWF, WAS, WDR36, WIF1, WNT1, WNT5A, WNT7A, WRN, WT1, WWP1, XPA, XPC, XPO1,
XRCC1, YAP1, YTHDC1, YWHAZ, ZBTB4, ZC3H12A, ZEB2, ZFHX3, ZMAT3, ZMPSTE24, ZNF827, ZPR1, ZRANB2, ZWINT

Set: causes
